Gene list: Human T-lymphotropic virus 3 envelope (gene: env)
Species: Homo sapiens
Database: Enrichr library Virus-Host PPI P-HIPSTer 2020
Set type: human proteins that interact, or are predicted to interact, with a virus or viral protein
Resource: http://phipster.org/

Genes (53):
HGS, FGG, BRCA1, APC, EP300, FCHSD1, ESR1, EFS, GRB2, RAD23B, IL12B, VARS1, TERF2, DYNC1H1, USF3, KIAA1755, SRC, HSCB, APOA4, PLS3, STX6, OR10J1, STX10, UCHL5, PIK3R3,
MARVELD2, ACTN2, SPTAN1, SPTA1, GRK2, CBL, TERF1, DST, STAT3, APP, HSPA4, CDK2, CTNNB1, SPTBN1, SNX6, CUL1, DSP, IGSF8, PIK3R1, UBD, ATM, PIK3R2, HMOX2, BAG3, DNM1,
STAT1, COQ7, UBC
